Unilambdoid synostosis
Homo sapiens, Human Phenotype Ontology gene annotations

Premature synostosis of only one lambdoid suture.

Identifier: HP:0011320
Synonyms: Unilateral lambdoid craniosynostosis; Unilateral lambdoid suture synostosis
Parent terms: is a Lambdoidal craniosynostosis
Child terms with annotated genes: Left unilambdoid synostosis (2); Right unilambdoid synostosis (1)

Genes with this phenotype in their diseases (1):
- RAC3 (Rac family small GTPase 3): neurodevelopmental disorder with structural brain anomalies and dysmorphic facies (OMIM:618577, 1/5)

Further genes annotated to more specific terms (3):
- ZIC1 (Zic family zinc finger 1)
- KRAS (KRas proto-oncogene, GTPase)
- DHRS3 (dehydrogenase/reductase 3)
